KDM5B 21448134 ChIP-Seq MESCs Mouse
Mus musculus, Enrichr library ChEA 2022

Study: PMID:21448134
Set type: target genes near binding peaks of a transcription factor in ChIP experiments
Resource: https://maayanlab.cloud/chea3/

Genes (3030):
Aatk, Abca13, Abca5, Abcb11, Abcc1, Abcc4, Abcc5, Dcc, Abcd3, Abce1, Abcg2, Abi3, Abi3bp, Abl2, Abr, Abt1, Acaca, Acap1, Acbd3, Acin1, Acly, Acsl1, Acsl3, Acsm4, Actl6a,
Actn1, Actn4, Actr2, Actr3, Actr8, Acvr2a, Adam12, Adam22, Adam23, Adam9, Adamts18, Adamts2, Adarb1, Adarb2, Adat1, Adh5, Adm, Adnp, Adora2b, Adpgk, Adra1b, Adrb3, Adsl, Aebp2, Aen,
Aff1, Aff3, Aff4, Afg2a, Afg3l2, Aftph, Agbl4, Agfg1, Aggf1, Agk, Agpat5, Agps, Ahctf1, Ahcyl1, Ahi1, Aida, Aimp1, Akap1, Akap10, Akap12, Akap8, Akirin1, Akirin2, Akt3, Aktip,
Aldh3a2, Alg13, Alg6, Alkbh1, Alkbh5, Alkbh8, Mak, Alpl, Als2, Alx1, Alx4, Ammecr1l, Amph, Amz2, Anapc1, Anapc10, Anapc11, Anapc5, Anapc7, Angptl3, Ank1, Ankfy1, Ankhd1, Ankle2, Ankrd10,
Ankrd11, Ankrd13c, Ankrd17, Ankrd28, Ankrd33b, Ankrd45, Anln, Ano2, Anxa6, Anxa7, Ap1ar, Ap1b1, Ap1g1, Ap1g2, Ap1m1, Ap2b1, Ap3b1, Ap3d1, Ap3m1, Ap3m2, Ap4e1, Apbb1ip, Apbb2, Apc, Api5,
Aplp2, Apool, Appbp2, Appl1, Aqp11, Aqr, Arap3, Arb2a, Arcn1, Arfgap1, Arg1, Arglu1, Arhgap11a, Arhgap19, Arhgap23, Arhgap5, Arhgef18, Arid1a, Arid1b, Arid2, Arid4a, Arid5b, Arih1, Arih2, Ark2c,
Arl4a, Arl4d, Arl6, Arl5b, Arl5c, Arl6ip6, Armc3, Armc8, Arnt, Arpc2, Arrdc3, Arsg, Asah1, Asb3, Ascc2, Ascc3, Asf1a, Asf1b, Ash1l, Ash2l, Asns, Aspm, Asxl1, Asxl2, Asxl3, Atad1,
Atad2, Atad5, Tat, Atf2, Atf7, Atf7ip, Atg12, Atg16l1, Atg2b, Atg3, Atg4c, Atic, Atl2, Atl3, Atm, Atmin, Atoh1, Atp10b, Atp11b, Atp13a1, Atp13a3, Atp1a1, Atp1b3, Atp2a2, Atp6v0a1,
Atp6v1b1, Atp6v1b2, Atp6v1c1, Atp9a, Atpaf1, Atpaf2, Atrip, Atrnl1, Atrx, Atxn10, Atxn1l, Atxn2, Atxn2l, Atxn3, Atxn7l1, Aurka, Aurkb, Avl9, Axin2, Azin1, B3galnt2, B4galnt2, B4galt6, Bag4, Bahcc1,
Baiap2, Banp, Bard1, Barhl2, Barx1, Barx2, Baz1b, Baz2a, Baz2b, Bbc3, Bbs4, Bcam, Bcas1, Bcas3, Bcat1, Bccip, Bckdhb, Bcl11a, Bcl11b, Bcl6, Bclaf1, Bdp1, Becn1, Bhlhe22, Birc5,
Birc6, Blmh, Blnk, Bmi1, Bms1, Bnip2, Bnip3, Bok, Bpnt1, Bptf, Braf, Brca1, Brca2, Brcc3, Brd2, Brd4, Brd7, Brd8, Brix1, Brpf1, Brwd1, Bsdc1, Btaf1, Btbd17, Btbd9,
Btd, Btf3, Btf3l4, Btg3, Bub1, Bub1b, Bub3, Bud31, Bzw1, Bzw2, C1qbp, C2cd3, C9, Cabin1, Cabp7, Cachd1, Cacna1e, Cacna2d3, Cadm2, Calcoco2, Calm2, Calu, Camk2b, Camk2d, Camta1,
Cand1, Canx, Capn10, Capn7, Caprin1, Capza1, Capza2, Casc3, Casp2, Casp8ap2, Cbfa2t2, Cbfb, Cbl, Cbll1, Cbln1, Cbx1, Cbx2, Cbx3, Cbx4, Cbx5, Cbx8, Cc2d2a, Ccar1, Ccdc112, Ccdc117,
Ccdc124, Ccdc127, Ccdc14, Ccdc25, Ccdc40, Ccdc42, Ccdc43, Ccdc47, Ccdc59, Ccdc6, Ccdc66, Ccdc77, Ccl22, Ccl25, Ccna2, Ccnb1, Ccnb2, Ccne1, Ccne2, Ccnf, Ccng1, Ccni, Ccnk, Ccnl1, Ccnl2,
Ccnt1, Ccnt2, Ccny, Ccpg1, Cct2, Cct3, Cct4, Cct5, Cct6a, Cct7, Cct8, Cd164, Cd244a, Cd2ap, Cd81, Cd9, Cdc16, Cdc23, Cdc25a, Cdc26, Cdc27, Cdc37, Cdc42, Cdc42ep4, Cdc45,
Cdc5l, Cdc6, Cdc7, Cdc73, Cdca2, Cdca4, Cdca5, Cdca7, Cdca8, Cdh1, Cdh13, Cdh3, Cdk1, Cdk11b, Cdk12, Cdk5rap2, Cdk7, Cdk8, Cdkal1, Cdkn2a, Cdkn2c, Cdkn2d, Cdo1, Cdv3, Cdx2,
Cdyl2, Cebpz, Cecr2, Celf1, Celf6, Cenpe, Cenpf, Cenpi, Cenpk, Cenpn, Cenpv, Cep152, Cep170, Cep192, Cep57, Cep68, Cep76, Cep78, Cfdp1, Cflar, Cftr, Chaf1a, Chd1, Chd2, Chd3,
Chd4, Chd6, Chd8, Chd9, Chek1, Chek2, Cherp, Chl1, Chmp5, Chordc1, Chrdl2, Chrm1, Chrm4, Chrna1, Chrna10, Chrnb1, Chrnb3, Chst5, Chtf8, Ciao1, Ciapin1, Cisd1, Ckap2, Ckap2l, Ckap5,
Clcc1, Clcn6, Cldn3, Clec14a, Clec16a, Clint1, Clk1, Clk2, Clk4, Clpb, Clptm1, Clspn, Clta, Cltc, Cmtm6, Cnbp, Cnih3, Cnih4, Cnn3, Cnot1, Cnot10, Cnot2, Cnot3, Cnot6, Cnot7,
Cnot8, Cntd1, Cntn5, Cntnap2, Cobl, Coch, Cog1, Cog4, Cog5, Col14a1, Col15a1, Col23a1, Col24a1, Col4a1, Col4a2, Col6a6, Commd8, Copa, Copb1, Copb2, Cops2, Cops3, Cops4, Cops5, Cops7a,
Cops7b, Coq10a, Coro1a, Coro2a, Coro6, Cox10, Cox11, Cox5a, Cox6c, Cox7a2, Cpe, Cpeb3, Cpeb4, Cpsf2, Cpsf3, Cpsf6, Cpsf7, Crbn, Crebbp, Crebzf, Crhr1, Crk, Crkl, Crlf1, Crlf3,
Crnkl1, Crtap, Crtc3, Cryl1, Cs, Csad, Csde1, Cse1l, Csf2, Csf2ra, Csmd1, Csnk1a1, Csnk1d, Csnk1g1, Csnk2a1, Csnk2a2, Cspp1, Csrp2, Cstf2, Cstf3, Ctbp1, Ctbp2, Ctcf, Ctdp1, Ctdspl2,
Cth, Ctnna1, Ctnna3, Ctnnal1, Ctnnb1, Ctnnd1, Ctr9, Ctsb, Cuedc1, Cul1, Cul2, Cul3, Cul4b, Cul5, Cwc15, Cwc22, Cwf19l1, Cxxc4, Cxxc5, Cyb5b, Cybrd1, Cyfip1, Cyfip2, Cygb, Cyp26b1,
Cyp4x1, Daam1, Dbf4, Dbr1, Dbx1, Dcaf12, Dcaf8, Dck, Dclre1c, Dctd, Dctn1, Dctn4, Dcun1d2, Dcun1d5, Ddb1, Ddc, Ddhd2, Ddi2, Ddrgk1, Ddx1, Ddx10, Ddx11, Ddx17, Ddx18, Ddx19a,
Ddx20, Ddx21, Ddx23, Ddx24, Ddx31, Ddx3x, Ddx42, Ddx46, Ddx47, Ddx5, Ddx50, Ddx52, Ddx56, Ddx6, Deaf1, Cr2, Degs2, Dek, Dennd2c, Dera, Derl2, Dgcr8, Dgke, Dgkh, Dgki,
Dhfr, Dhrs3, Dhrs7, Dhrs7c, Dhrsx, Dhx15, Dhx16, Dhx29, Dhx30, Dhx33, Dhx36, Dhx38, Dhx40, Dhx8, Dhx9, Dicer1, Dido1, Dimt1, Dip2b, Dis3, Dkc1, Dlc1, Dlg2, Dlg4, Dlgap5,
Dlst, Dlx1, Dlx2, Dlx3, Dlx5, Dmrt3, Dmrta2, Dmtf1, Dmxl1, Dnaja1, Dnaja2, Dnaja3, Dnajb11, Dnajb6, Dnajc1, Dnajc10, Dnajc13, Dnajc14, Dnajc19, Dnajc2, Dnajc21, Dnajc22, Dnajc27, Dnajc7, Dnajc8,
Dnm1l, Dnmt1, Dnmt3b, Dnttip1, Dnttip2, Doc2b, Dock2, Dock5, Dock6, Dock7, Dock9, Donson, Dpep1, Dpf2, Dpm1, Dpp6, Dpy19l2, Dpysl2, Dr1, Dram1, Dsg4, Dsp, Dst, Dtl, Dtnb,
Dusp11, Dusp6, Dync1h1, Dync1i2, Dync1li1, Dync1li2, Dync2h1, Dynll2, Dynlrb1, Dyrk1a, Dytn, E2f3, E2f5, Eaf1, Eaf2, Ebf1, Ebf2, Ect2, Eda2r, Edc3, Eed, Eef1e1, Eef1g, Eef2, Eef2k,
Efcab5, Efcab6, Efnb2, Efr3b, Eftud2, Egfr, Egln1, Ehbp1, Ehmt1, Ei24, Eif1ax, Eif2a, Eif2ak3, Eif2b1, Eif2b3, Eif2b5, Eif2d, Eif2s1, Eif2s2, Eif3a, Eif3b, Eif3c, Eif3d, Eif3e, Eif3j1,
Eif3l, Eif3m, Eif4a2, Eif4a3, Eif4b, Eif4e, Eif4e3, Eif4ebp1, Eif4enif1, Eif4g1, Eif4g2, Eif4h, Eif5, Eif5a, Eif5b, Eif6, Elac2, Elavl1, Elavl2, Elf2, Ell2, Ell3, Elmo1, Elovl7, Elp2,
Elp3, Emb, Eme1, Eml5, Eml6, Emx1, En2, Enah, Enoph1, Enox1, Enpp3, Enpp7, Eomes, Ep300, Ep400, Epb41l4a, Epb41l5, Epc1, Epcam, Epha8, Epn2, Eps15l1, Eral1, Erbb3, Ercc5,
Ergic2, Erh, Eri1, Eri2, Erlec1, Erlin1, Ern1, Erp29, Esco2, Esd, Esf1, Espl1, Esrp2, Esrrb, Etaa1, Etf1, Etfdh, Etv5, Evi5, Evx1, Evx2, Ewsr1, Exoc4, Exoc6, Exoc6b,
Exosc1, Exosc10, Exosc2, Exosc7, Exosc8, Exosc9, Eya3, Ezh1, Ezh2, Fads2, Faf1, Faf2, Fam107a, Fam110c, Fam114a2, Fam120a, Fam133b, Fam135b, Fam13b, Fam13c, Fam168a, Fam168b, Fam169a, Fam174b, Fam193a,
Fam20a, Fam3c, Fam72a, Fam76a, Fam76b, Fam98b, Fancd2, Fanci, Fancm, Far2, Farsa, Farsb, Fastkd2, Fat1, Fat3, Fbl, Fblim1, Fbll1, Fbxl13, Fbxl2, Fbxl20, Fbxl3, Fbxl5, Fbxl8, Fbxo11,
Fbxo15, Fbxo3, Fbxo30, Fbxo32, Fbxo38, Fbxo47, Fbxo5, Fbxo9, Fbxw11, Fbxw2, Fbxw4, Fbxw7, Fcf1, Fcho1, Fdft1, Fem1c, Fermt2, Ffar3, Fgd4, Fgf12, Fgf20, Fgf4, Fgf9, Fgfr1, Fgfr1op2,
Fignl1, Fip1l1, Fitm2, Fkbp3, Flcn, Flnb, Flt1, Fmnl2, Fn1, Fn3krp, Fnbp1l, Fnbp4, Fndc3a, Fnip1, Fnta, Foxa1, Foxa2, Foxb1, Foxb2, Foxc2, Foxd1, Foxd2, Foxd4, Foxf2, Foxg1,
Foxi3, Foxk2, Foxl2, Foxn1, Foxp2, Foxred1, Frem3, Frg1, Frmd3, Frmd4b, Frmd5, Frrs1, Fry, Fto, Ftsj3, Fubp1, Fubp3, Fus, Fut8, Fuz, Fxr1, Fxr2, Fyttd1, Fzd2, Fzd6,
G2e3, G3bp1, G3bp2, Gab1, Gabbr1, Gabpa, Gabpb1, Gabra6, Gabrg3, Gabrp, Gabrr2, Gad1, Gad2, Gak, Galnt2, Galnt7, Galntl6, Ganab, Gap43, Gapvd1, Gart, Gata3, Gata4, Gata6, Gatad2a,
Gatad2b, Gbf1, Gbx2, Gcsh, Gdf11, Gdf6, Gdi2, Gdpd1, Gemin5, Gen1, Gfm2, Gfpt2, Gga2, Gga3, Ggnbp2, Ghitm, Ghrl, Gigyf2, Gja5, Gjc1, Gjd3, Gk5, Gldc, Gle1, Glg1,
Glipr1, Glo1, Glod4, Glra1, Glra3, Gls2, Glt8d1, Glud1, Glyctk, Glyr1, Gmcl1, Gmds, Gmeb1, Gmnn, Gmps, Gna12, Gnb1, Gng2, Gnl2, Gnl3, Gnl3l, Gnpat, Gnpda1, Gnpnat1, Golga4,
Golga7, Golgb1, Golph3l, Gopc, Gorasp2, Gosr1, Gosr2, Got1l1, Gpatch3, Gpbp1, Gpbp1l1, Gpm6a, Gpn1, Gpr39, Gprc5c, Gprc6a, Gprin3, Gpsm2, Gpt2, Grb10, Grb2, Greb1l, Grid2, Grik2, Grpel2,
Grsf1, Gse1, Gspt1, Gsta4, Gstz1, Gsx1, Gsx2, Gtf2a1, Gtf2b, Gtf2e1, Gtf2e2, Gtf2h1, Gtf2h2, Gtf3c1, Gtf3c2, Gtf3c4, Gtpbp10, Gtpbp3, Gtpbp4, Guf1, Hadha, Hand1, Hand2, Has3, Hat1,
Haus4, Haus6, Hbp1, Hbs1l, Hcfc1, Hdac4, Hddc2, Hdlbp, Heatr1, Heatr3, Heatr6, Hectd1, Hectd3, Hecw1, Hells, Helq, Helt, Helz, Herc1, Herc4, Herpud1, Hes1, Hexb, Hexim2, Hhex,
Hic1, Hif1a, Hif1an, Hint1, Hip1r, Hipk2, Hira, Hivep2, Hjurp, Hlcs, Hltf, Hlx, Hmbox1, Hmg20a, Hmgcll1, Hmgcr, Hmgn1, Hmgn2, Hmgxb3, Hmgxb4, Hmmr, Hmox1, Hmx1, Hmx2, Hnf1b,
Hnrnpa2b1, Hnrnpa3, Hnrnpab, Hnrnpc, Hnrnpd, Hnrnph1, Hnrnph3, Hnrnpk, Hnrnpm, Hnrnpr, Hnrnpu, Hnrnpul1, Hnrnpul2, Hook1, Hormad2, Hoxa10, Hoxa2, Hoxa3, Hoxa6, Hoxa7, Hoxa9, Hoxb13, Hoxb2, Hoxb3, Hoxb4,
Hoxb5, Hoxb6, Hoxb7, Hoxb8, Hoxb9, Hoxc10, Hoxc11, Hoxc12, Hoxc13, Hoxc6, Hoxc8, Hoxc9, Hoxd10, Hoxd11, Hoxd12, Hoxd13, Hoxd3, Hoxd8, Hoxd9, Hp1bp3, Hpgd, Hs3st5, Hsf2, Hsp90b1, Hspa14,
Hspa2, Hspa4, Hspa5, Hspa9, Hspbap1, Hspd1, Hspg2, Hsph1, Htr2b, Htt, Hus1, Huwe1, Hydin, Hyls1, Iars2, Ibtk, Ide, Idh3a, Ier5, Ifna13, Ifrd1, Ift20, Ift80, Igf2bp1, Igf2bp3,
Igfbp2, Igsf8, Igsf9b, Ik, Ikzf1, Il12rb1, Il13, Il17re, Il2, Il6st, Ilf2, Ilf3, Immt, Impact, Incenp, Ing2, Inhbb, Ino80, Inpp5d, Inpp5e, Rif1, Ints2, Ints3, Ints4, Ints6,
Ints8, Invs, Ipo11, Ipo5, Ipo7, Ipo9, Ippk, Iqcb1, Iqgap2, Ireb2, Irf1, Irf6, Irx1, Irx3, Irx5, Isl2, Islr2, Itga1, Itga6, Itgae, Itgb1, Itgb3, Itln1, Itm2c, Itprip,
Itsn2, Ivns1abp, Iws1, Jam2, Jarid2, Jazf1, Jmjd1c, Jmjd4, Jmjd6, Jph2, Jph4, Kat2b, Katna1, Katnal2, Katnb1, Kbtbd8, Kcmf1, Kcne3, Kcnk13, Kcnn2, Kcnq1, Kctd1, Kctd11, Kctd16, Kctd20,
Kctd3, Kdm1a, Kdm1b, Kdm2b, Kdm2a, Kdm3a, Kdm4a, Kdm4c, Kdm5a, Kdm5b, Kdm5c, Kdm6a, Khdrbs1, Kif11, Kif13b, Kif14, Kif15, Kif18a, Kif18b, Kif1c, Kif20a, Kif20b, Kif22, Kif23, Kif2a, Kif2c,
Kif5b, Sco1, Klf5, Klhdc4, Klhl10, Klhl11, Klhl12, Klhl21, Klhl25, Mafa, Klrg2, Kntc1, Kpna1, Kpna2, Kpna3, Kpna4, Kpna6, Kpnb1, Kras, Kremen1, Krr1, Krtap13-1, Ktn1, L3mbtl2, Lama1,
Lamc1, Lamp1, Lap3, Larp1, Larp4, Larp4b, Lats1, Lbr, Lbx1, Lcorl, Lctl, Ldb2, Dld, Ldlr, Leap2, Lef1, Leo1, Letm2, Lgals12, Lgr4, Lhx1, Lhx2, Lhx4, Lhx5, Lhx6,
Lhx8, Lhx9, Lif, Lifr, Lig1, Lig3, Limch1, Limd2, Lin52, Lin9, Tgs1, Tbx1, Lman1, Lmln, Lmnb1, Lmo2, Lmx1b, Lnpep, Lnx1, Lonp1, Lonrf1, Lpar2, Lpcat3, Lpp, Lrp2bp, Lrp3, Lrpprc,
Lrrc3, Lrrc34, Lrrc36, Lrrc40, Lrrc52, Lrrc59, Lrrk2, Lsg1, Lsm1, Lsm12, Lsm14a, Lss, Lta4h, Ltbp3, Ltk, Ltv1, Luc7l, Luc7l2, Luc7l3, Lynx1, Lzts1, M6pr, Macf1, Macrod2, Maf,
Mafb, Magi2, Magi3, Mak16, Mamdc2, Maml1, Maml3, Mamstr, Man1b1, Manba, Map2k3, Map3k12, Map3k3, Map3k7, Mapk1, Mapk1ip1l, Mapk6, Mapk9, Mapre2, Ebf3, Mapt, Mark3, Masp2, Mast1, Mast4,
Mastl, Mat2a, Mat2b, Matr3, Max, Pcm1, Mbnl2, Mboat2, Mboat4, Mbtd1, Mbtps1, Mcm10, Mcm3, Mcm3ap, Mcm4, Mcm5, Mcm6, Mcm8, Mcm9, Mcph1, Mctp1, Mdc1, Mdga2, Mdh1, Mdh2,
Mdm2, Mdm4, Mdn1, Mecom, Med1, Med12l, Med13, Med14, Med15, Med17, Med19, Med23, Med28, Med4, Med7, Megf10, Meis1, Meis2, Melk, Mest, Metap1, Metap2, Metrnl, Mettl3, Mettl5,
Mettl6, Mfap2, Mfap3, Mfap3l, Mfap4, Mga, Mgat4a, Mgat5, Mgmt, Mia3, Mid1, Mier1, Mink1, Mis12, Mki67, Mkln1, Mkrn1, Mkrn2, Mlh1, Mllt6, Mlx, Mmaa, Atr, Mmadhc, Mme,
Mmp28, Mns1, Mnx1, Mocos, Mos, Mgat1, Mon1b, Mon2, Morc1, Morc3, Morf4l1, Mphosph10, Mphosph8, Mpp3, Mpv17, Mpzl1, Mrc1, Mri1, Mrpl1, Mrpl15, Mrpl35, Mrpl39, Mrpl47, Mrpl9, Mrps22, Mrps27,
Mrps35, Mrs2, Mms19, Msh2, Msh6, Msi2, Msr1, Msra, Msx1, Mta2, Mtbp, Mtch2, Mtdh, Mtf2, Mtfr1, Mthfd1, Mthfd1l, Mtif2, Mtmr2, Mtmr3, Mtmr4, Mtmr7, Mto1, Mtor, Mtpap,
Mtrr, Mtus1, Mxi1, Mybbp1a, Mybl1, Myef2, Myh10, Myh13, Myh9, Myl2, Mylk3, Mynn, Myo10, Myo16, Myo18a, Myo19, Myo1c, Myo3a, Myo5a, Myo9a, Myom2, Mypop, Mysm1, N4bp1, N4bp2l2,
Naa15, Naa16, Naa20, Naa25, Naa30, Naa35, Naa38, Naa50, Naaa, Naca, Nacc1, Nae1, Naf1, Naga, Nampt, Nap1l1, Nap1l4, Napg, Nasp, Nat10, Nat8l, Nav2, Nbeal1, Nbr1, Ncam1,
Ncapd2, Ncapd3, Ncapg, Ncapg2, Ncaph, Ncaph2, Ncbp1, Nckap1, Nckap1l, Ncoa3, Ncoa4, Ncor1, Ndc80, Nde1, Ndel1, Ndfip1, Drg1, Ndufa7, Ndufab1, Ndufs1, Ndufv2, Nebl, Necap1, Nedd4, Nedd4l,
Nek1, Nell1, Neo1, Neurod2, Neurog2, Neurog3, Nf1, Nf2, Nfam1, Nfat5, Nfatc3, Nrf1, Nfix, Nfkbia, Nfrkb, Nfu1, Nfx1, Nfya, Nfyb, Ngfr, Nid2, Nipbl, Nisch, Nit2, Nkain2,
Nkpd1, Nktr, Nkx2-1, Nkx2-2, Nkx2-3, Nkx2-5, Nkx3-1, Nkx3-2, Nkx6-1, Nlk, Nlrc4, Nmd3, Nme2, Nmnat2, Nmt1, Nmu, Nob1, Noc3l, Nod1, Nog, Nol10, Nol11, Nol7, Nol8, Nol9,
Nom1, Nono, Nop14, Nop58, Notch4, Npat, Npc2, Npepps, Npffr1, Nploc4, Npm1, Nptn, Nptx1, Nqo1, Nr1h3, Nr2c2, Nr2e1, Nr2f1, Nr2f2, Nr3c2, Nr4a2, Sf1, Nr5a2, Nrap, Nras,
Nrn1, Nrp1, Nrp2, Nrxn1, Nsa2, Nsd1, Nsfl1c, Nsg2, Nsun2, Nt5c1a, Ntan1, Ntn1, Ntrk3, Nub1, Nubpl, Nucks1, Nucleolin, Nudcd1, Nudcd2, Nudcd3, Nudt21, Nudt4, Nudt9, Nufip1, Nufip2,
Nup107, Nup133, Nup153, Nup155, Nup160, Nup188, Nup205, Nup214, Nup35, Nup37, Nup43, Nup50, Nup54, Nup85, Nup88, Nup93, Nup98, Nusap1, Nutf2, Nvl, Nxf1, Nxn, Nxph3, Ociad1, Odf2,
Ogdh, Ogdhl, Ogg1, Ogt, Olig2, Onecut1, Onecut2, Onecut3, Opa1, Oprd1, Ormdl2, Osbp, Osbpl1a, Osbpl9, Osr1, Osr2, Ostm1, Otp, Otud4, Otud6b, Otx1, Oxsr1, P4ha2, P4hb, Pa2g4,
Pabpc1, Pabpc4, Pacrgl, Paf1, Pafah1b1, Paics, Pak1ip1, Pak2, Pak4, Palb2, Palld, Pan3, Pank3, Paox, Papola, Papolg, Paqr3, Pard3, Parg, Park7, Parl, Parn, Parp1, Parp2, Parva,
Pask, Patl1, Patz1, Pax1, Pax3, Pax5, Pax6, Pax7, Pax8, Pax9, Paxip1, Pbk, Pbrm1, Pbx4, Pcbp2, Pcdh17, Pcdhga1, Pcdhga2, Pcdhga3, Pcdhga4, Pcdhga5, Pcdhga6, Pcdhga7, Pcdhga8, Pcdhga9,
Pcdhgb1, Pcdhgb2, Pcdhgb4, Pcdhgb5, Pcdhgb6, Pcf11, Pcgf2, Pcgf3, Pcgf6, Pcid2, Pcif1, Pcnp, Pcnt, Pcp4l1, Pctp, Pdcd10, Pdcd11, Pdcd2, Pdcd4, Pdcd7, Pde12, Pde4a, Pde4d, Pde7a, Pde7b,
Pdgfrl, Pdhb, Pdia3, Pdia5, Pdia6, Pdk1, Pdlim3, Pdp2, Pdpn, Pds5a, Pds5b, Pdss1, Pdx1, Pdxdc1, Peg10, Peli1, Pelp1, Per1, Pes1, Pex12, Pfas, Pfkp, Pgam1, Pgam5, Pgd,
Pigf, Pgm3, Pgs1, Phactr4, Phc1, Phc2, Phex, Phf10, Phf12, Phf19, Phf20, Phf3, Phip, Phkg2, Phlpp2, Phospho1, Phox2b, Phrf1, Phtf2, Pias2, Picalm, Pigw, Pigx, Pik3cd, Pik3ip1,
Pikfyve, Pin1, Pipox, Pitpna, Pitpnb, Pitpnc1, Pitrm1, Pitx1, Pitx2, Pkd1l2, Pkd1l3, Pkd2l2, Pkhd1, Pkn2, Pkp2, Pkp4, Pla2g15, Pla2g7, Pla2r1, Plaa, Plagl2, Plat, Plau, Plce1, Plch1,
Pld1, Plekha1, Plekha2, Plekhg3, Plekhm1, Plk4, Plxdc1, Pmfbp1, Pmpca, Pmpcb, Pms2, Pnn, Pno1, Pnpt1, Pnrc1, Pnrc2, Poc5, Pogz, Pola1, Polb, Pold3, Poldip2, Pole, Pole4, Polg,
Polg2, Polh, Polr1a, Polr1b, Rpa2, Polr2a, Polr2b, Polr2e, Polr2i, Polr3a, Polr3b, Polr3e, Polr3f, Polr3g, Pop1, Pop5, Pou2f1, Pou3f1, Pou3f2, Pou4f2, Ppat, Ppfibp1, Ppfibp2, Pphln1, Ppia, Ppid,
Ppie, Ppig, Ppih, Ppil4, Ppip5k2, Ppm1a, Ppm1b, Ppp1cb, Ppp1cc, Ppp1r12a, Ppp1r1b, Ppp1r3c, Ppp1r8, Ppp2ca, Ppp2cb, Ppp2r1a, Ppp2r2a, Ppp2r2b, Ppp2r2c, Ppp2r2d, Ppp2r3c, Ppp2r5c, Ppp2r5e, Ppp3r1, Ppp4r1,
Pprc1, Ppwd1, Prc1, Prdm11, Prdm13, Prdm14, Prdm15, Prdm16, Prdm2, Prdm4, Prdm5, Prdm6, Prdm8, Prdx1, Prdx6, Prg4, Prim1, Prkaa1, Prkab1, Prkaca, Prkar1a, Prkci, Rax, Prmt3, Prmt7,
Prpf19, Prpf3, Prpf38a, Prpf38b, Prpf39, Prpf4, Prpf40a, Prpf4b, Prpf8, Prpsap1, Prpsap2, Prr11, Prr3, Prrg4, Prrx1, Cap1, Psat1, Psd3, Psip1, Psma1, Psma2, Psma3, Psma4, Psma5, Psma6,
Psmb1, Psmb7, Psmc1, Psmc2, Psmc3ip, Psmc5, Psmc6, Psmd1, Psmd11, Psmd12, Psmd13, Psmd2, Psmd3, Psmd5, Psmd7, Psme3, Psme4, Pspc1, Ptcd3, Tep1, Ptger4, Ptges3, Ptgfrn, Ptgr2, Ptp4a1,
Ptpn12, Ptpn2, Ptprr, Ptpru, Ptrh2, Pum1, Pum2, Purb, Pus10, Pus3, Pwp1, Pwp2, Pwwp2a, Pxk, Pmp22, Pygo1, Qpct, Qrich1, Qser1, Qtgal, R3hdm1, R3hdm2, Rab14, Rab21, Rab26,
Rab2a, Rab3a, Rab3d, Rab3gap2, Rab4a, Rab5a, Rab5b, Rab8a, Rabep1, Rabepk, Rabgap1, Rabgap1l, Racgap1, Rad1, Rad17, Rad21, Rad23b, Rad50, Rad51ap1, Rad54b, Raf1, Rai1, Ralb, Ralgapa1, Ralyl,
Ramp2, Ranbp17, Ranbp2, Ranbp3, Ranbp9, Rangap1, Rap1b, Rap1gap2, Rapgef4, Rapgef6, Raph1, Rara, Rars2, Rasgrp1, Raver1, Rbbp4, Rbbp5, Rbbp6, Rbbp7, Rbl2, Rbm17, Rbm18, Rbm20, Rbm22, Rbm25,
Rbm26, Rbm27, Rbm28, Rbm34, Rbm39, Rbm4, Rbm4b, Rbm5, Rbms3, Rbpms, Rc3h1, Rc3h2, Rchy1, Rdx, Rel, Rer1, Rest, Rev1, Rev3l, Rfc3, Rfc4, Rfwd3, Rfx1, Rfx2, Rgmb,
Rheb, Rhoa, Rhof, Rhot1, Ribc2, Ric8b, Rictor, Rimklb, Riok2, Riok3, Rmnd1, Rnasel, Rnf10, Rnf111, Rnf114, Rnf121, Rnf130, Rnf145, Rnf185, Rnf19b, Rnf2, Rnf20, Rnf216, Rnf217, Rnf31,
Rnf34, Rnf38, Rnf4, Snurf, Rnf40, Rnf43, Rnf6, Rnft1, Rngtt, Rnls, Rnmt, Rnpc3, Rnps1, Rock2, Rpa1, Rpain, Rpap1, Rpe, Rpf1, Rpl23, Rpl31, Rpl37a, Rpl5, Rpn1, Rpn2, Rprd1b,
Rprd2, Rps16, Rps27a, Rps6kb1, Rptor, Rragc, Rrbp1, Rrm1, Rrn3, Rrp12, Rrp1b, Rrs1, Rsbn1, Rsf1, Rsl1d1, Rspry1, Rsrc2, Rtel1, Rtn4, Rufy1, Rufy2, Rundc3b, Rxfp3, Saal1, Sae1,
Safb, Safb2, Sall1, Sall3, Samm50, Sap18, Sap30, Sap30bp, Sar1a, Sarnp, Sart3, Sash1, Sbds, Sbk1, Sbno1, Scamp1, Scamp5, Scaper, Scel, Scfd1, Scn5a, Scn8a, Scoc, Scpep1, Scyl3,
Sdad1, Sdf2, Sdf4, Sdha, Sdhd, Sdk1, Sdk2, Sec11a, Sec13, Sec14l1, Sec14l3, Sec16a, Sec23b, Sec23ip, Sec24a, Sec24c, Sec31a, Sec61a1, Sec61a2, Sec61g, Sec62, Sec63, Secisbp2, Seh1l, Sel1l,
Sema6a, Senp1, Senp3, Senp5, Senp6, Serbp1, Serinc1, Serpini1, Sertad2, Sertad4, Sesn2, Set, Setd1a, Setd2, Setd5, Setdb1, Setx, Sez6, Aig1, Wbp4, Sf3a1, Sf3a3, Sf3b1, Sap130, Sf3b3, Sfi1,
Sfmbt2, Sfpq, Sfrp4, Sp5, Sfxn1, Sgca, Sgcd, Sgce, Sgms2, Sh3bp5l, Sh3gl2, Sh3pxd2a, Shf, Shh, Shmt1, Shprh, Shq1, Shroom1, Sil1, Sim2, Sin3a, Sipa1l3, Sirt1, Six1, Six2,
Six3, Six4, Skap1, Skil, Skp2, Slbp, Slc10a1, Slc10a7, Slc12a4, Slc12a7, Slc12a8, Slc13a2, Slc17a6, Rfc1, Slc1a4, Slc20a1, Slc20a2, Slc22a5, Slc23a2, Slc25a12, Slc25a13, Slc25a21, Slc25a3, Slc25a33, Slc25a36,
Slc25a4, Slc27a1, Slc2a1, Slc2a3, Slc30a3, Slc30a5, Slc30a7, Sat2, Slc38a2, Slc38a4, Slc39a10, Slc44a1, Slc5a5, Slc6a2, Slc6a6, Slc6a7, Slc7a10, Slc7a5, Slc7a6, Slc7a6os, Slc7a8, Slc9a9, Slco1c1, Slmap, Sltm, Slu7,
Smad1, Smad2, Smarca2, Smarca4, Smarca5, Smarcad1, Smarcb1, Smarcc1, Smarcd2, Smarce1, Smc2, Smc3, Smc4, Smc6, Smchd1, Smcr8, Smg1, Smg5, Smg6, Smg7, Smndc1, Smpd4, Smpdl3a, Smu1, Smurf2,
Smyd3, Smyd4, Snap91, Snapc3, Snapc4, Snd1, Snf8, Snip1, Snrnp200, Snrnp27, Snrnp40, Snrnp48, Snrnp70, Snrpa, Snrpa1, Snrpb, Snrpc, Snrpd1, Snrpd3, Snrpe, Snrpg, Snrpn, Sntb2, Snw1, Snx11,
Snx2, Snx24, Snx5, Sobp, Socs5, Socs7, Sod1, Sod2, Son, Sost, Sox1, Sox14, Sox21, Sox30, Sox6, Sox9, Sp1, Sp3, Sp8, Sp9, Spag17, Spag5, Spag9, Spast, Spcs2,
Spdya, Spdyaos, Spef1, Spg11, Spg21, Spg7, Sphk1, Spns3, Spock1, Spon1, Spop, Spred2, Spsb4, Sptlc2, Sqle, Sqstm1, Srbd1, Srcin1, Srebf2, Srfbp1, Srgap3, Srp14, Srp68, Srp72, Srpk1,
Srprb, Srr, Srrm1, Ssb, Ssbp1, Ssbp4, Ssr1, Ssr3, St13, St3gal2, St6galnac1, St6galnac2, St6galnac3, St7l, Stac2, Stag1, Stag2, Stag3, Stam, Stard4, Stat2, Stat3, Stat5b, Stau2, Stip1,
Stk10, Stk38, Stk40, Stmn2, Stox2, Strada, Strap, Strn3, Stt3a, Stt3b, Stx12, Stx7, Stx8, Stxbp4, Styx, Sub1, Sugt1, Sulf1, Sulf2, Sumo2, Sumo3, Sun1, Supt16, Supt5, Supt6,
Supv3l1, Surf4, Susd3, Suv39h2, Suz12, Svop, Syde2, Sympk, Syn2, Syncrip, Syngr1, Syt1, Syt14, Syt16, Tacc2, Tacc3, Taco1, Tada2a, Taf1, Taf15, Taf1d, Taf2, Taf5, Taf5l, Taf7,
Taf8, Tal1, Tanc1, Taok1, Tarbp1, Tardbp, Tars2, Tasp1, Tatdn2, Tax1bp1, Tbc1d15, Tbc1d16, Tbc1d7, Tbc1d8, Tbc1d9b, Tbcb, Tbcd, Tbce, Tbcel, Tbkbp1, Tbl1xr1, Tbp, Tbrg1, Tbrg4, Tbx15,
Tbx18, Tbx2, Tbx20, Tbx3, Tbxas1, Tcea1, Tcerg1, Tchh, Tcp1, Tdg, Tdrd12, Tead1, Tekt1, Terf1, Terf2, Tet1, Tet2, Tex10, Tex14, Tex9, Tfam, Tfdp1, Tfdp2, Tfg, Tfrc,
Tgfa, Thada, Thap1, Thoc1, Thoc2, Thoc3, Thoc5, Thra, Thrap3, Thsd1, Thumpd3, Thyn1, Tia1, Tial1, Tiam1, Timm17a, Timm23, Timp2, Tipin, Tiprl, Tjp1, Tle4, Tlk1, Tlk2, Tll1,
Tln1, Tlx3, Tm7sf3, Tm9sf2, Tmco1, Tmed2, Tmeff1, Tmem101, Tmem106a, Tmem107, Tmem11, Tmem126a, Tmem131, Tmem134, Tmem150c, Tmem161b, Tmem165, Tmem177, Tmem183a, Tmem209, Tmem216, Tmem220, Tmem223, Tmem231, Tmem278,
Tmem38a, Tmem39a, Tmem41b, Tmem59, Tmem63a, Tmem87a, Tmem87b, Tmem97, Tmpo, Tmprss5, Tmub2, Tmx1, Tmx2, Tmx3, Tnfaip1, Tnfrsf1b, Tnfsf18, Tnip1, Tnks, Tnks2, Tnpo1, Tnpo2, Tnpo3, Tnrc6a, Tnrc6c,
Tns3, Tollip, Tom1l1, Tom1l2, Tomm20, Tomm34, Top1, Top2a, Top3a, Top3b, Topbp1, Tor1aip2, Tox2, Tpd52, Tpd52l2, Tpm3, Tpm4, Tpp2, Tpr, Tpx2, Tra2a, Tra2b, Traf7, Trap1, Trappc10,
Trappc9, Trex1, Trib2, Trim23, Trim24, Trim25, Trim27, Trim33, Trim37, Trim47, Trim59, Trim67, Trim7, Trim71, Triml2, Triobp, Trip12, Trip13, Trip4, Trit1, Trmt1, Trmt11, Trmt5, Trmt6, Trnt1,
Trpc4, Trpc5, Trpm6, Trpm7, Trrap, Tsc1, Tsc22d4, Tsg101, Tsn, Tspan11, Tspan13, Tsr1, Ttk, Ttc1, Ttc13, Ttc14, Ttc19, Ttc28, Ttc29, Ttc3, Ttc39b, Ttc9c, Ttf2, Ttl, Ttll10,
Ttll4, Ttll6, Ttn, Ttpal, Tuba1a, Tubb3, Tubgcp3, Tubgcp4, Tubgcp5, Tug1, Tusc3, Tut1, Txlna, Txn2, Txndc9, Txnl1, Txnl4a, Txnrd1, Tyms, U2af2, Uba1, Uba2, Uba3, Uba5, Uba6, Ubap2,
Ubap2l, Ubb, Ube2b, Ube2d2a, Ube2d3, Ube2j2, Ube2o, Ube2t, Ube2z, Ube3a, Ube3c, Ube4b, Ubfd1, Ubl7, Ubp1, Ubr2, Ubr3, Ubr4, Ubr5, Ubr7, Ubxn4, Ubxn7, Uchl5, Uck2, Ucp2,
Uevld, Uggt1, Uhrf2, Umps, Uncx, Upf1, Upf3a, Upf3b, Upp1, Uqcr10, Uqcrb, Uqcrc1, Uqcrc2, Uqcrq, Urb1, Urb2, Urgcp, Ush2a, Uso1, Usp1, Usp10, Usp14, Usp15, Usp16, Usp2,
Usp22, Usp24, Usp28, Usp32, Usp33, Usp36, Usp37, Usp38, Usp42, Usp48, Usp5, Usp7, Usp8, Usp9x, Uspl1, Ust, Utp14a, Utp15, Utp18, Utp20, Utp6, Utrn, Vac14, Vapb, Vat1l,
Vax2, Vbp1, Vcl, Vcp, Vdac1, Vdac2, Vdac3, Vezf1, Vgll4, Vma12, Vpreb1a, Vps11, Vps13d, Vps25, Vps26b, Vps29, Vps35, Vps37a, Vps4b, Blm, Vps54, Vrk2, Vti1a, Wac, Wars2,
Wasf2, Wasl, Wbp11, Wdhd1, Wdr1, Wdr11, Wdr12, Wdr26, Wdr3, Wdr31, Wdr33, Wdr36, Wdr37, Wdr43, Wdr48, Wdr5, Wdr59, Wdr62, Wdr75, Wdr77, Wdr82, Wee1, Wipf1, Wnk1, Wnt5a,
Wnt6, Wrn, Wrnip1, Wsb1, Wt1, Wtap, Wwc2, Wwox, Wwp2, Xab2, Xbp1, Xiap, Xpo1, Xpo4, Xpo5, Xpo6, Xpo7, Xpot, Rad51, Xrcc5, Xrn1, Xrn2, Xtbd1, Yars2, Ybx1,
Yeats2, Yes1, Yipf4, Yipf5, Ylpm1, Yme1l1, Ypel1, Ythdc1, Ythdf1, Ywhae, Ywhaq, Ywhaz, Yy1, Zbtb37, Zbtb41, Zbtb44, Zc3h11a, Zc3h14, Zc3h15, Zc3h18, Zc3h4, Zc3h8, Zc3hc1, Zcchc10, Zcchc7,
Zcchc8, Zdhhc13, Zdhhc16, Zdhhc6, Zeb2, Zfand2a, Zfand5, Zfc3h1, Zfhx3, Zfp1, Zfp42, Zfp57, Zfp62, Zfp64, Zfp91, Zfpm2, Zfr, Zfyve19, Zhx2, Zic1, Zic2, Zic4, Zkscan1, Zkscan5, Zmat2,
Zmat4, Zmat5, Zmiz2, Zmym1, Zmym2, Zmym4, Zmym5, Znhit3, Znhit6, Znrf1, Znrf3, Zpbp, Zranb1, Zranb2, Zrsr2, Zswim6, Zswim7, Zwilch, Zwint, Zzef1
